Gene list: PMC6831851-mmc3.xlsx-DN PPI-Unnamed 3
Species: Homo sapiens
Database: Enrichr library Rummagene signatures
Study: PMC6831851
Set type: gene sets mined from supplementary tables of open-access papers
Resource: https://rummagene.com/

Labelled down (505):
AADAT AARS2 ABCB6 ABCC1 ABCD1 ABHD10 ACAA2 ACADM ACLY ACO2 ACOX1 ACP2 ACP6 ACSF2 ACTB ACTN1 ACTN4 ADA AGA AIFM1 AK1 AK2 AK4 AK4P3 ALCAM
ALDH16A1 ALDH18A1 ALDH1B1 ALDH2 ALDH4A1 ALDH7A1 ALDOA ALDOC ANKRD34C ANXA4 ANXA5 ANXA6 ARCN1 ARMCX2 ASS1 ATF6 ATIC ATP1A1 ATP1B1 ATP1B3 ATP2A1 ATP2A2 ATP2B1 ATP5F1B ATP5F1C
ATP5MG ATP5MGL ATP5PB ATP5PD ATP5PF ATP5PO ATP6V0D1 ATP6V1A ATP6V1B2 ATP6V1E1 AUH BAG6 BCKDHA BCL2L13 BID BSG BZW1 C1QBP CACNA2D1 CALR CALU CANX CAPNS1 CBX5 CCS
CCT3 CCT7 CD44 CDR2 CFL1 CHCHD3 CHCHD4 CKAP4 CLIC1 CLPP CMPK1 COA3 COA4 COA7 COL11A1 COL18A1 COL6A1 COQ9 CORO1B CORO1C COX17 COX4I1 COX5A COX6A1 COX6B1
COX6C COX7A2 COX7A2L COX7A2P2 COX7B COX7C COX8A COXFA4 CPT1A CRAT CREG1 CS CTNNB1 CTSB CTSD CUTA CYB5A CYB5B CYB5R1 CYB5R3 CYC1 CYCS CYFIP2 CYP51A1 DBI
DDAH1 DDAH2 DDOST DDX6 DGUOK DHX9 DIABLO DIO2 DLAT DLD DLST DNAH8 DNAJC10 DNAJC11 ECH1 ECHS1 ECI1 EEF1D EMC2 EMC4 ENO1 ENO2 ENSA EPHX2 EPRS1
ERH ETFA ETFB ETHE1 EZR FAHD1 FDPS FDX1 FDX2 FDXR FEN1 FH FKBP10 FKBP2 FKBP9 FOXK1 FTH1 FTL FXN GABARAPL2 GALNT2 GANAB GATD3 GCSH GIMAP8
GIPC1 GLIPR1L2 GLOD4 GLRX5 GLS GLUD1 GLUD2 GLUL GMPS GNA11 GNAO1 GOT1 GOT2 GPI GPX1 GRHPR GRPEL1 GSR GSTO1 GSTP1 GUK1 HACD3 HADHA HADHB HCFC1
HDHD3 HEXA HGFAC HGS HIBADH HINT1 HINT2 HK1 HNRNPA3 HNRNPC HNRNPCL1 HNRNPCL2 HNRNPCL4 HNRNPD HNRNPK HSD17B4 HSD17B7 HSDL2 HSP90AA1 HSP90AA4P HSP90AB1 HSP90AB3P HSP90B1 HSP90B2P HSPA2
HSPA4 HSPA5 HSPA8 HSPA9 HSPD1 HTRA2 ICAM1 IDH1 IDH2 IDH3B ILF3 IMMT IMPDH2 INA ISCA2 ITGA5 ITGA6 ITGAV ITGB5 JMJD8 KARS1 KHSRP KTN1 KYAT3 LACTB
LACTB2 LAMA4 LAMC1 LAP3 LDHA LDHB LETM1 LGALS3 LRPPRC LRRC59 LTBP2 LYPLA1 M6PR MCAM MCCC2 MCFD2 MCL1 MDH1 MDH2 ME2 MGST3 MICOS10 MME MMGT1 MMP20
MPST MRC2 MRPS27 MRPS34 MSRB3 MT-CO2 MTCH2 MTHFD1 MTHFD2 MTPN MTX1 MX1 MX2 MYL12A MYL12B MYO1C NAP1L1 NASP NAXE NDUFA11 NDUFA2 NDUFA3 NDUFA5 NDUFA6 NDUFA7
NDUFA8 NDUFA9 NDUFAB1 NDUFB10 NDUFB11 NDUFB4 NDUFB5 NDUFB6 NDUFB7 NDUFB8 NDUFS1 NDUFS2 NDUFS3 NDUFS4 NDUFS5 NDUFS6 NDUFS7 NDUFS8 NDUFV1 NECAB1 NECTIN2 NEK11 NENF NFU1 NIPSNAP1
NIPSNAP2 NNT NOS2 NT5DC3 NUCLEOLIN NUDT19 NUP93 OAT OGDH OXCT1 P4HA1 P4HA2 P4HB PAFAH2 PAICS PALM PARK7 PARP1 PARS2 PCCB PCK2 PCMT1 PCNP PDHA1 PDHB
PDHX PDP1 PDZD2 PEBP1 PFDN4 PGAM5 PGD PGK1 PGLS PGM1 PGRMC1 PGRMC2 PHB1 PHB2 PHF8 PITRM1 PKM PLOD1 PLOD3 PLXNA4 PLXNB2 PML PMPCA PMPCB PNPT1
POGLUT3 POR PPA1 PPA2 PPP2R1A PRDX3 PRDX4 PRDX5 PRDX6 PRKCSH PROM1 PSAP PSEN1 PTMA PTPRD PTPRF PTRHD1 PYCR1 QPRT RAB11B RAB11FIP5 RAB5IF RAB7A RAD23A RANBP2
RARS1 RBM10 RCBTB1 RCN2 RFC5 RNASE10 RPN1 RPN2 SCAMP2 SCARB2 SCCPDH SCP2 SELENOM SFPQ SFXN1 SH3BGRL SHMT2 SLC1A5 SLC25A12 SLC25A13 SLC25A20 SLC25A24 SLC25A4 SLC2A14 SLC2A3
SLC3A2 SLC4A1 SND1 SOD1 SOD2 SPARC SPATA7 SPNS1 SPTAN1 SPTBN1 SQSTM1 SRARP SRI SSBP1 SSR4 STARD3NL STON2 STX3 STX6 STXBP2 SUCLA2 SUCLG1 SUCLG2 SUMF2 SUMO1
SYNJ2BP SYPL1 TBCA TCOF1 TF TFAM TFRC THY1 TIMM44 TKT TMX4 TOMM22 TOMM40 TOMM5 TOMM70 TOR1AIP2 TPI1 TPP1 TPT1 TPT1P8 TRAP1 TRIAP1 TST TUBA1A TXN
TXN2 TXNDC12 TXNL1 TYK2 UBA1 UBE2N UBE2NL UBXN4 UCHL1 UPF1 UQCRC1 UQCRC2 UQCRFS1 UQCRFS1P1 UQCRQ VBP1 VCP VDAC1 VDAC2 VDAC3 VPS35 WDR1 WFS1 XRCC6 YWHAB
YWHAE YWHAG YWHAH YWHAQ YWHAZ
